# late endosome

Organism: Macaca mulatta
Source: Gene Ontology annotations
Aspect: cellular component
Evidence codes: IBA biological aspect of ancestor; IEA electronic annotation; ISS sequence or structural similarity

A prelysosomal endocytic organelle differentiated from early endosomes by lower lumenal pH and different protein composition. Late endosomes are more spherical than early endosomes and are mostly juxtanuclear, being concentrated near the microtubule organizing center.

Genes annotated directly (10):
- CLEC16A (C-type lectin domain containing 16A): colocalizes with, IBA
- LOC697670 (endosome/lysosome-associated apoptosis and autophagy regulator 1): colocalizes with, IBA
- MYO5A (myosin VA): colocalizes with, IEA
- CXCR4 (C-X-C motif chemokine receptor 4): located in, IEA; ISS
- STX8 (syntaxin 8): located in, IEA | is active in, IEA
- LOC700142 (endosome/lysosome-associated apoptosis and autophagy regulator 1): colocalizes with, IBA
- PCSK9 (proprotein convertase subtilisin/kexin type 9): located in, IEA; ISS
- CHMP2B (charged multivesicular body protein 2B): colocalizes with, IEA
- MFSD12 (major facilitator superfamily domain containing 12): part of, IEA
- INSR (insulin receptor): located in, IEA; ISS

Genes annotated directly: located in, IEA (97):
PSAP, KCMF1, RASEF, VPS33A, DYSF, SDF4, LAMP5, DERL2, RAPGEF2, PIK3C3, TICAM2, SRC, VPS26B, GRN, MICALL1, PSEN2, LAMTOR2, MAP2K1, NMNAT2, STARD3, LDLR, ECPAS, CD63, IFNAR1, SQSTM1,
NPC2, MAPK3, SPG11, LAMP2, VPS39, ATP7A, MAP2K2, TF, DERL1, NTRK1, TMEM230, MTM1, CLCN3, TSG101, VPS16, VIPAS39, SLC38A9, NBR1, KIDINS220, MAPK1, ABCA3, HTT, BLTP3A, TMEM25, CTSS,
BACE1, SLA2, LAMTOR3, SNX32, KCNQ1, SLC31A1, STX7, UVRAG, MON1B, SLC31A2, RAB27A, SLC30A4, BST2, SLC11A1, TCIRG1, VOPP1, ZFYVE26, RAB28, DDIT3, APOA5, OSBPL1A, UNC13D, VPS13C, ATP7B, RAB27B,
RMC1, F2R, WDR48, VPS36, ASTN2, SLC9A6, MCOLN1, LGMN, SLC30A2, TMEM9, CHID1, MAGI2, EXOC8, ATP9A, SMO, NEGR1, ATP13A2, SLC30A3, VPS18, CLTCL1, CD74, CTNS

Genes annotated directly: is active in, IBA | located in, IEA (17):
- M6PR (mannose-6-phosphate receptor, cation dependent)
- RNF128 (ring finger protein 128)
- ABCA5 (ATP binding cassette subfamily A member 5)
- AP5S1 (adaptor related protein complex 5 subunit sigma 1)
- CST7 (cystatin F)
- ANKRD13D (ankyrin repeat domain 13D)
- F7H478
- FYCO1 (FYVE and coiled-coil domain autophagy adaptor 1)
- SNX16 (sorting nexin 16)
- ANKRD27 (ankyrin repeat domain 27)
- NSG1 (neuronal vesicle trafficking associated 1)
- SNX14 (sorting nexin 14)
- PARM1 (prostate androgen-regulated mucin-like protein 1)
- IGF2R (insulin like growth factor 2 receptor)
- TMEM59 (transmembrane protein 59)
- RAB9A (RAB9A, member RAS oncogene family)
- MVB12B (multivesicular body subunit 12B)

Genes annotated directly: located in, IEA | is active in, IBA (11):
AP5M1, VPS41, VPS35, RAB7A, RAB7B, DENND10, ANKRD13B, PIK3R4, TMEM192, CLN3, ANKRD13A

Genes annotated directly: is active in, IBA (10):
C6H5orf47, CLCN6, CLCN7, RAB22A, RAB31, RAB9B, RNF149, SIGLEC1, TTPA, VPS8

Genes annotated directly: is active in, IEA (7):
AXIN1 CD2AP MAPKAP1 PRKAA1 PRKAA2 STK11 TMEM163

Further genes annotated to more specific terms (128):
- A0A1D5QK65
- A0A5F8A6J7
- A0A5F8AH81
- A0A5F8AMA2
- A0A5F8ASX1
- ABCB6 (ATP binding cassette subfamily B member 6)
- ABHD6 (abhydrolase domain containing 6, acylglycerol lipase)
- ANXA2 (annexin A2)
- ANXA6 (annexin A6)
- APOE (apolipoprotein E)
- ARAP1 (ArfGAP with RhoGAP domain, ankyrin repeat and PH domain 1)
- ARL8A (ADP ribosylation factor like GTPase 8A)
- ARL8B (ADP ribosylation factor like GTPase 8B)
- ATG9A (autophagy related 9A)
- ATP10B (ATPase phospholipid transporting 10B (putative))
- ATP13A3 (ATPase 13A3)
- ATP13A4 (ATPase 13A4)
- ATP13A5 (ATPase 13A5)
- B2M (beta-2-microglobulin)
- BAIAP3 (BAI1 associated protein 3)
- BLOC1S6 (biogenesis of lysosomal organelles complex 1 subunit 6)
- CD68 (CD68 molecule)
- CD79A (CD79a molecule)
- CDC50A (cell division cycle 50 P4-ATPase accessory subunit A)
- CDIP1 (cell death inducing p53 target 1)
- CHMP1B (charged multivesicular body protein 1B)
- CHMP2A (charged multivesicular body protein 2A)
- CHMP3 (charged multivesicular body protein 3)
- CHMP4A (charged multivesicular body protein 4A)
- CHMP4B (charged multivesicular body protein 4B)
- CHMP4C (charged multivesicular body protein 4C)
- CHMP5 (charged multivesicular body protein 5)
- CHMP6 (charged multivesicular body protein 6)
- CHMP7 (charged multivesicular body protein 7)
- CTSL (cathepsin L)
- CYB561A3 (cytochrome b561 family member A3)
- EGFR (epidermal growth factor receptor)
- ENTREP1 (endosomal transmembrane epsin interactor 1)
- F7DKI0
- GPR65 (G protein-coupled receptor 65)
- HGS (hepatocyte growth factor-regulated tyrosine kinase substrate)
- KCNK6 (potassium two pore domain channel subfamily K member 6)
- LAMP1 (lysosomal associated membrane protein 1)
- LAMP3 (lysosomal associated membrane protein 3)
- LAMTOR1 (late endosomal/lysosomal adaptor, MAPK and MTOR activator 1)
- LAPTM4A (lysosomal protein transmembrane 4 alpha)
- LAPTM4B (lysosomal protein transmembrane 4 beta)
- LITAF (lipopolysaccharide induced TNF factor)
- LITAFD (LITAF domain containing)
- LOC106995287 (vacuolar fusion protein CCZ1 homolog B)
- LOC106995642
- LOC114670534 (immunoglobulin lambda-like polypeptide 1)
- LOC718128 (CCZ1 vacuolar protein trafficking and biogenesis associated)
- LRAT (lecithin retinol acyltransferase)
- LRRK2 (leucine rich repeat kinase 2)
- MAMU-DMA (major histocompatibility complex, class II, DM alpha)
- MAMU-DOA (major histocompatibility complex, class II, DO alpha)
- MAMU-DPA (major histocompatibility complex, class II, DP alpha)
- Mamu-DPA1
- MAMU-DRA (major histocompatibility complex, class II, DR alpha)
- MAMU-DRB1 (MHC class II antigen, Mamu-DRB1)
- MARCHF1 (membrane associated ring-CH-type finger 1)
- MARCHF8 (membrane associated ring-CH-type finger 8)
- MCOLN2 (mucolipin TRP cation channel 2)
- MCOLN3 (mucolipin TRP cation channel 3)
- MITD1 (microtubule interacting and trafficking domain containing 1)
- MON1A (MON1 homolog A, secretory trafficking associated)
- MR1 (major histocompatibility complex, class I-related)
- MVB12A (multivesicular body subunit 12A)
- MYOF (myoferlin)
- NDC1 (NDC1 transmembrane nucleoporin)
- NEDD4L (NEDD4 like E3 ubiquitin protein ligase)
- NOTCH1 (notch receptor 1)
- NPC1 (NPC intracellular cholesterol transporter 1)
- OSBPL11 (oxysterol binding protein like 11)
- OSBPL9 (oxysterol binding protein like 9)
- PIKFYVE (phosphoinositide kinase, FYVE-type zinc finger containing)
- PIP4P1 (phosphatidylinositol-4,5-bisphosphate 4-phosphatase 1)
- PIP4P2 (phosphatidylinositol-4,5-bisphosphate 4-phosphatase 2)
- PLD1 (phospholipase D1)
- PLD3 (phospholipase D family member 3)
- PLEKHM1 (pleckstrin homology and RUN domain containing M1)
- PMEL (premelanosome protein)
- PRKAR1A (protein kinase cAMP-dependent type I regulatory subunit alpha)
- PRKAR1B (protein kinase cAMP-dependent type I regulatory subunit beta)
- RAB11A (RAB11A, member RAS oncogene family)
- RAB39A (RAB39A, member RAS oncogene family)
- RNF13 (ring finger protein 13)
- SFTPB (surfactant protein B)
- SLC11A2 (solute carrier family 11 member 2)
- SLC1A1 (solute carrier family 1 member 1)
- SLC29A3 (solute carrier family 29 member 3)
- SLC39A14 (solute carrier family 39 member 14)
- SLC9A8 (solute carrier family 9 member A8)
- SNF8 (SNF8 subunit of ESCRT-II)
- SNTB2 (syntrophin beta 2)
- SORL1 (sortilin related receptor 1)
- SPAAR (small regulatory polypeptide of amino acid response)
- SPPL2A (signal peptide peptidase like 2A)
- STARD3NL (STARD3 N-terminal like)
- STEAP3 (STEAP3 metalloreductase)
- STOML1 (stomatin like 1)
- STX11 (syntaxin 11)
- TM9SF1 (transmembrane 9 superfamily member 1)
- TMEM106B (transmembrane protein 106B)
- TPCN2 (two pore segment channel 2)
- TPT1 (tumor protein, translationally-controlled 1)
- TRPM7 (transient receptor potential cation channel subfamily M member 7)
- TSPAN15 (tetraspanin 15)
- UBXN6 (UBX domain protein 6)
- VAMP7 (vesicle associated membrane protein 7)
- VAMP8 (vesicle associated membrane protein 8)
- VPS11 (VPS11 core subunit of CORVET and HOPS complexes)
- VPS28 (VPS28 subunit of ESCRT-I)
- VPS33B (VPS33B late endosome and lysosome associated)
- VPS37A (VPS37A subunit of ESCRT-I)
- VPS37B (VPS37B subunit of ESCRT-I)
- VPS37C (VPS37C subunit of ESCRT-I)
- VPS37D (VPS37D subunit of ESCRT-I)
- VPS4A (vacuolar protein sorting 4 homolog A)
- VPS4B (vacuolar protein sorting 4 homolog B)
- VTA1 (vesicle trafficking 1)
- VTI1B (vesicle transport through interaction with t-SNAREs 1B)
- WDR81 (WD repeat domain 81)
- WDR91 (WD repeat domain 91)
- YIPF1 (Yip1 domain family member 1)
- YIPF2 (Yip1 domain family member 2)
- ZP2 (zona pellucida glycoprotein 2)

Identifier: GO:0005770
Synonyms: prevacuolar compartment
Parent terms: is a endosome
Child terms with annotated genes: multivesicular body (48); late endosome membrane (150); Mon1-Ccz1 complex (5)
